Organism: Homo sapiens
Source: DGIdb

Targets (11):
- ADRA2A (adrenoceptor alpha 2A): agonist; ChEMBL
- ADRA2B (adrenoceptor alpha 2B): agonist; ChEMBL
- ADRA2C (adrenoceptor alpha 2C): agonist; ChEMBL
- ALOX15 (arachidonate 15-lipoxygenase): DTC
- APEX1 (apurinic/apyrimidinic endodeoxyribonuclease 1): DTC
- EHMT2 (euchromatic histone lysine methyltransferase 2): DTC
- HIF1A (hypoxia inducible factor 1 subunit alpha): DTC
- HSD17B10 (hydroxysteroid 17-beta dehydrogenase 10): DTC
- KDM4E (lysine demethylase 4E): DTC
- POLK (DNA polymerase kappa): DTC
- RECQL (RecQ like helicase): DTC

Compound: LEVONORDEFRIN
